Pathway: Mercaptopurine Metabolism Pathway
Species: Homo sapiens
Database: SMPDB, Enrichment Map gene sets
Identifier: SMP0000609

Genes (15):
TPMT HPRT1 GMPS IMPDH1 XDH ABCC5 SLC28A3 ABCC4 AOX1 RAC1 SLC29A2 SLC29A1 PPAT SLC28A2 ADK
